Organism: Homo sapiens
Source: miEAA, NPInter mature

microRNAs (7):
hsa-miR-200b-5p hsa-miR-200c-3p hsa-miR-302a-3p hsa-miR-302b-3p hsa-miR-361-3p hsa-miR-409-5p hsa-miR-429

microRNA set: LRRIQ3
